Compounds and their targets, DGIdb
Organism: Homo sapiens

TAS-115: KDR (inhibitor; ChEMBL); MET (inhibitor; ChEMBL)
BMS-794833: KDR (inhibitor; ChEMBL); MET (inhibitor; ChEMBL)
HENATINIB: KDR (inhibitor; ChEMBL, GuideToPharmacology); PDGFRB (inhibitor; GuideToPharmacology); KIT (inhibitor; GuideToPharmacology)
PEGDINETANIB: KDR (inhibitor; ChEMBL, GuideToPharmacology, TALC, TTD, TdgClinicalTrial)
ALACIZUMAB PEGOL: KDR (inhibitor; ChEMBL, TTD)
BFH-772: KDR (inhibitor; ChEMBL, TTD)
RIVOCERANIB MESYLATE: KDR (inhibitor; ChEMBL, TTD)
PF-00337210: KDR (inhibitor; ChEMBL, TTD)
ACRIZANIB: KDR (inhibitor; GuideToPharmacology)
VEGF RECEPTOR 2 KINASE INHIBITOR IV: KDR (inhibitor; GuideToPharmacology)
BIBF-1202: KDR (inhibitor; GuideToPharmacology)
COMPOUND T.14: KDR (inhibitor; GuideToPharmacology)
VEGF RECEPTOR 2 KINASE INHIBITOR II: KDR (inhibitor; GuideToPharmacology)
N-(4-CHLOROPHENYL)-2-[(PYRIDIN-4-YLMETHYL)AMINO]BENZAMIDE: KDR (inhibitor; GuideToPharmacology)
CANLITINIB: KDR (inhibitor; GuideToPharmacology); AXL (inhibitor; GuideToPharmacology)
PAMUFETINIB: KDR (inhibitor; GuideToPharmacology); MET (inhibitor; GuideToPharmacology)
DUAL VEGFR/PARP INHIBITOR 14B: KDR (inhibitor; GuideToPharmacology); PARP1 (inhibitor; GuideToPharmacology)
APATINIB: KDR (inhibitor; MyCancerGenome)
RA839: KEAP1 (GuideToPharmacology)
COMPOUND 10 [PMID: 31411465]: KEAP1 (GuideToPharmacology)
CPUY192018: KEAP1 (GuideToPharmacology)
ISOQUINOLINE 17 [PMID: 30122040]: KEAP1 (GuideToPharmacology)
BARDOXOLONE: KEAP1 (GuideToPharmacology); PPARG (agonist; GuideToPharmacology); NFKB1 (TdgClinicalTrial)
MSU38225: KEAP1 (JAX-CKB)
DIROXIMEL FUMARATE: KEAP1 (inhibitor; ChEMBL)
NRF2 PEPTIDE [PMID: 23647822]: KEAP1 (inhibitor; GuideToPharmacology)
LY3522348: KHK (inhibitor; GuideToPharmacology)
PF-06835919: KHK (inhibitor; GuideToPharmacology)
GO-Y030: KHSRP (DTC)
S-TRITYL-L-CYSTEINE: KIF11 (DTC)
DIMETHYLENASTRON: KIF11 (DTC)
NSC-12352: KIF11 (DTC)
NSC-123138: KIF11 (DTC)
MK-0731: KIF11 (TTD)
EG5 KINESIN-RELATED MOTOR PROTEIN INHIBITOR ARQ 621: KIF11 (TTD)
LITRONESIB: KIF11 (inhibitor; ChEMBL, TALC, TTD)
FILANESIB: KIF11 (inhibitor; ChEMBL, TALC, TTD)
ISPINESIB: KIF11 (inhibitor; ChEMBL, TALC, TTD, TdgClinicalTrial)
AZD-4877: KIF11 (inhibitor; ChEMBL, TTD)
AZD4877: KIF11 (inhibitor; GuideToPharmacology, TALC)
